Organism: Danio rerio
Source: Gene Ontology annotations
Aspect: biological process
Evidence codes: IBA biological aspect of ancestor; IEA electronic annotation; IGI genetic interaction; IMP mutant phenotype; ISS sequence or structural similarity

Genes annotated directly (10):
- amotl1 (angiomotin like 1): acts upstream of or within, IMP PMID:19590046
- arnt2 (aryl hydrocarbon receptor nuclear translocator 2): acts upstream of or within, IMP PMID:19123687
- cdh1 (cadherin 1, type 1, E-cadherin (epithelial)): acts upstream of or within, IMP PMID:15905076; IMP PMID:16198297; IGI with ZFIN:ZDB-GENO-110729-1 PMID:19609345; IMP PMID:20079641 | involved in, IEA
- cdh2 (cadherin 2, type 1, N-cadherin (neuronal)): acts upstream of or within, IMP PMID:12091300 | involved in, IMP PMID:21115806; IEA; ISS
- epcam: acts upstream of or within, IGI with ZFIN:ZDB-MRPHLNO-050421-1 PMID:19609345
- fn1a (fibronectin 1a): acts upstream of or within, IMP PMID:15030760
- lama5 (laminin subunit alpha 5): acts upstream of or within, IMP PMID:17919534
- pals1a (protein associated with LIN7 1, MAGUK p55 family member a): acts upstream of or within, IMP PMID:16530752
- pcdh19 (protocadherin 19): involved in, IMP PMID:21115806
- wnt11f2 (wnt 11, family member 2): acts upstream of or within, IMP PMID:16198297; IGI with fzd7a PMID:17130287; IMP PMID:17130287

Genes annotated directly: involved in, IBA (54):
cd34 cntn1a cntn3a.2 cntn3b ctnna1 ctnnb1 dlg2 dlg4b dsg2.1 dsg2.2 dsg2l dspa dspb erbin igsf9b itga1 itga10 itga11a itga11b itga2.2 itga2.3 itga3a itga6l itga8 itga9
itgae.2 itgb1a itgb5 itgb6 jam3b jupa jupb kirrel1b kirrel2 kirrel3b l1camb lims1 lrrc7 mpz neo1a neo1b pcdh8.2 perp plpp3 prtga prtgb sdk1b si:ch211-186j3.6 si:ch211-286o17.1 si:ch73-74h11.1
srpx2 tjp2a tjp3 tmem47

Genes annotated directly: involved in, ISS; IBA (4):
ctnna2 dlg1a dlg1b scrib

Genes annotated directly: involved in, IEA; IBA (7):
- arvcfa (ARVCF delta catenin family member a)
- pkp3b (plakophilin 3b)
- pkp2 (plakophilin 2)
- pkp1b (plakophilin 1b)
- dsc2l (desmocollin 2 like)
- ctnnd1 (catenin delta 1)
- si:dkey-22o22.2 (si:dkey-22o22.2)

Genes annotated directly: involved in, IEA (50):
vcam1b, cdh12a, ctnnd2a, cdh10b, cdh28, cdhr5b, si:busm1-71b9.3, cdh22, vezt, pkp4, cdh24a, cdh27, si:dkey-30c15.12, sc:d189, pkp1a, cdhr5a, cdhr2, cldn28, ctnnd2b, cdh12b, fat1a, fat1b, zmp:0000000625, sc:d0202, cldn19,
arvcfb, cdh15, si:ch211-213b8.4, cdh19, cdh30, esama, icam3, cdh26.2, cdh24b, si:ch211-74m13.1, esamb, cdh13, zmp:0000000650, ninj2, cdhr5-rs, pcdh15b, cdh26.1, cdh5, zgc:113337, cdh11, cdh8, adgrl3.1, cdh16, cdh7a, cdh31

Further genes annotated to more specific terms (124):
adgrl2a, afdnb, amigo1, astn1, bsg, cadm1a, cadm2a, cadm2b, ccdc141, cd58, cdhr1a, celsr1a, celsr1b, celsr3, cldn7b, cldnd, cldng, clstn1, clstn2a, clstn2b, clstn3, cntn3a.1, cxadr, dcbld2, dchs1a,
dchs1b, dchs2, dscamb, dscaml1, elfn1a, elfn1b, elfn2a, fat2, fat3a, fat3b, fat4, fermt3a, fermt3b, fga, itgb2, izumo1, jam2b, lrrc4.1, lrrc4.2, lrrc4ba, lrrc4bb, lrrc4cb, nectin1a, nectin1b, nectin3b,
nectin4b, negr1, ninj1, nlgn3a, nlgn3b, obsl1b, pcdh11, pcdh12, pcdh15a, pcdh18a, pcdh18b, pcdh1a, pcdh1b, pcdh1g1, pcdh1g12, pcdh1g18, pcdh1g2, pcdh1g26, pcdh1g27, pcdh1g28, pcdh1g29, pcdh1g3, pcdh1g30, pcdh1g31, pcdh1g32,
pcdh1g5, pcdh20, pcdh20l, pcdh2a1, pcdh2a10, pcdh2a22, pcdh2a26, pcdh2a27, pcdh2a29, pcdh2a33, pcdh2a34, pcdh2a36, pcdh2a39, pcdh2a4, pcdh2a7, pcdh2a8, pcdh2a9, pcdh7a, pcdh7b, pcdh8.1, pdgfra, plekha7a, podxl2, popdc1, popdc2,
postna, postnb, ptprfb, robo3, robo4, scarf1, sdk1a, sdk2b, sel1l, sele, si:ch211-149e23.4, si:ch211-214p13.3, si:ch211-222f23.6, si:ch211-264f5.6, si:ch73-233f7.1, si:dkey-11f4.16, si:dkeyp-97a10.3, smarca5, svep1, tenm1, tenm3, tenm4, tie1, vcam1a

GO term: cell-cell adhesion
The attachment of one cell to another cell via adhesion molecules.
Identifier: GO:0098609
Parent terms: is a cell adhesion
Child terms with annotated genes: cell-cell adhesion involved in ameboidal cell migration (1); homophilic cell-cell adhesion (121); heterophilic cell-cell adhesion (17); neuron cell-cell adhesion (4); leukocyte cell-cell adhesion (6); calcium-independent cell-cell adhesion (2); calcium-dependent cell-cell adhesion (17); homotypic cell-cell adhesion (9); heterotypic cell-cell adhesion (4); cell-cell adhesion mediated by cadherin (25); cell-cell adhesion involved in gastrulation (1); epithelial cell-cell adhesion (7); synaptic membrane adhesion (12)
